microRNA set: GO0010458 exit from mitosis
Species: Homo sapiens
Database: miEAA, miRWalk GO mature

microRNAs (14):
hsa-miR-615-3p, hsa-miR-24-3p, hsa-miR-193b-3p, hsa-miR-17-5p, hsa-miR-20a-5p, hsa-miR-149-5p, hsa-miR-671-5p, hsa-miR-196a-5p, hsa-miR-192-5p, hsa-miR-34a-5p, hsa-miR-140-3p, hsa-miR-484, hsa-miR-324-5p, hsa-miR-16-5p
